microRNA set: AGUAACA
Species: Sus scrofa
Database: miEAA, miRBase Seed family mature

microRNAs (1):
ssc-miR-802
